microRNA set: muscle tissue morphogenesis
Species: Mus musculus
Database: miEAA, miRPathDB GO Biological process mature

microRNAs (12):
mmu-miR-135b-5p, mmu-miR-23b-3p, mmu-miR-582-5p, mmu-miR-511-5p, mmu-miR-532-5p, mmu-miR-23a-3p, mmu-miR-449b, mmu-miR-449c-5p, mmu-miR-449a-5p, mmu-miR-211-5p, mmu-miR-135a-5p, mmu-miR-34c-5p
